Set: dsrm
Species: Homo sapiens
Database: Enrichr library Pfam Domains 2019
Set type: genes whose proteins contain a domain or belong to a family
Resource: https://pfam.xfam.org/

Genes (16):
ADAD1, ADAD2, ADAR, ADARB1, ADARB2, DGCR8, DHX9, DROSHA, DUS2, EIF2AK2, ILF3, PRKRA, STAU1, STAU2, STRBP, TARBP2
